# TG(20:3n6/18:3(9Z,12Z,15Z)/18:3(9Z,12Z,15Z))

Organism: Homo sapiens
Source: Harmonizome dataset HMDB Metabolites of Enzymes
Set type: metabolite
Association: protein-metabolite associations by manual literature curation
Measurement: association by literature curation

Genes (34):
- CES1 (carboxylesterase 1)
- PLB1 (phospholipase B1)
- DGAT2 (diacylglycerol O-acyltransferase 2)
- DGAT1 (diacylglycerol O-acyltransferase 1)
- PNLIP (pancreatic lipase)
- CPT2 (carnitine palmitoyltransferase 2)
- CEL (carboxyl ester lipase)
- LIPE (lipase E, hormone sensitive type)
- LIPF (lipase F, gastric type)
- LIPA (lipase A, lysosomal acid type)
- MOGAT1 (monoacylglycerol O-acyltransferase 1)
- CPT1B (carnitine palmitoyltransferase 1B)
- PNPLA3 (patatin like domain 3, 1-acylglycerol-3-phosphate O-acyltransferase)
- APOA1 (apolipoprotein A1)
- CETP (cholesteryl ester transfer protein)
- APOA4 (apolipoprotein A4)
- APOA5 (apolipoprotein A5)
- APOB (apolipoprotein B)
- PNPLA4 (patatin like domain 4, phospholipase and triacylglycerol lipase)
- SLC27A1 (solute carrier family 27 member 1)
- MTTP (microsomal triglyceride transfer protein)
- MGLL (monoglyceride lipase)
- APOE (apolipoprotein E)
- PNLIPRP2 (pancreatic lipase related protein 2 (gene/pseudogene))
- CD36 (CD36 molecule (CD36 blood group))
- PNLIPRP1 (pancreatic lipase related protein 1)
- CPT1A (carnitine palmitoyltransferase 1A)
- LIPC (lipase C, hepatic type)
- MOGAT2 (monoacylglycerol O-acyltransferase 2)
- LPL (lipoprotein lipase)
- LIPG (lipase G, endothelial type)
- P4HB (prolyl 4-hydroxylase subunit beta)
- MOGAT3 (monoacylglycerol O-acyltransferase 3)
- APOC3 (apolipoprotein C3)

Link: http://www.hmdb.ca/metabolites/HMDB53934
